# glyoxylate oxidase activity

Organism: Macaca mulatta
Source: Gene Ontology annotations
Aspect: molecular function
Evidence codes: IBA biological aspect of ancestor; IEA electronic annotation

Catalysis of the reaction: glyoxylate + H2O + O2 = H2O2 + H+ + oxalate.

Genes annotated directly (1):
- HAO1 (hydroxyacid oxidase 1): enables, IBA; IEA

Identifier: GO:0047969
Parent terms: is a oxidoreductase activity, acting on the aldehyde or oxo group of donors, oxygen as acceptor
